# PMC4371880-12885 2015 Article 1101.pdf-10-PRKD3 PRKD3

Organism: Homo sapiens
Source: Enrichr library Rummagene kinases
Set type: gene sets mined from supplementary tables of open-access papers
Resource: https://rummagene.com/

Genes (49):
- RAD23A (RAD23 nucleotide excision repair protein A)
- RAB26 (RAB26, member RAS oncogene family)
- PRSS3P2 (PRSS3 pseudogene 2)
- RABIF (RAB interacting factor)
- RBBP7 (RB binding protein 7, chromatin remodeling factor)
- PTP4A1 (protein tyrosine phosphatase 4A1)
- PTP4A2 (protein tyrosine phosphatase 4A2)
- RB1 (RB transcriptional corepressor 1)
- RAB27B (RAB27B, member RAS oncogene family)
- RANGAP1 (Ran GTPase activating protein 1)
- PSMD1 (proteasome 26S subunit, non-ATPase 1)
- PRSS22 (serine protease 22)
- PRSS16 (serine protease 16)
- PROK1 (prokineticin 1)
- PRRX1 (paired related homeobox 1)
- RAB5C (RAB5C, member RAS oncogene family)
- PTEN (phosphatase and tensin homolog)
- PSAT1 (phosphoserine aminotransferase 1)
- RAC3 (Rac family small GTPase 3)
- RAD51AP1 (RAD51 associated protein 1)
- PSMC4 (proteasome 26S subunit, ATPase 4)
- PRPF31 (pre-mRNA processing factor 31)
- PTPRS (protein tyrosine phosphatase receptor type S)
- PTCH2 (patched 2)
- RAB40B (RAB40B, member RAS oncogene family)
- PWP2 (PWP2 small subunit processome component)
- PTBP1 (polypyrimidine tract binding protein 1)
- RAC1 (Rac family small GTPase 1)
- PSMD14 (proteasome 26S subunit, non-ATPase 14)
- QPRT (quinolinate phosphoribosyltransferase)
- RAD51 (RAD51 recombinase)
- PRSS1 (serine protease 1)
- PTGS2 (prostaglandin-endoperoxide synthase 2)
- R3HDM2 (R3H domain containing 2)
- PSMB5 (proteasome 20S subunit beta 5)
- PSMD12 (proteasome 26S subunit, non-ATPase 12)
- PROC (protein C, inactivator of coagulation factors Va and VIIIa)
- PRSS36 (serine protease 36)
- PSME4 (proteasome activator subunit 4)
- RAB40A (RAB40A, member RAS oncogene family)
- RANBP1 (RAN binding protein 1)
- PRSS2 (serine protease 2)
- PSMB9 (proteasome 20S subunit beta 9)
- PTGDS (prostaglandin D2 synthase)
- PTPRN2 (protein tyrosine phosphatase receptor type N2)
- PRSS3 (serine protease 3)
- RARRES2 (retinoic acid receptor responder 2)
- RAB40AL (RAB40A like)
- RAB5B (RAB5B, member RAS oncogene family)

Study: PMC4371880
